GO term: RNA methylation
Species: Homo sapiens
Database: Gene Ontology annotations
Description: Posttranscriptional addition of a methyl group to either a nucleotide or 2'-O ribose in a polyribonucleotide. Usually uses S-adenosylmethionine as a cofactor.
Identifier: GO:0001510
Parent terms: is a RNA modification; is a macromolecule methylation
Child terms with annotated genes: tRNA methylation (39); rRNA methylation (25); 7-methylguanosine cap hypermethylation (10); RNA (guanine-N7)-methylation (7); snRNA methylation (1)
Aspect: biological process
Evidence codes: IDA direct assay; IMP mutant phenotype; ISS sequence or structural similarity; NAS non-traceable author statement

Genes annotated directly (10):
- FTSJ3 (FtsJ RNA 2'-O-methyltransferase 3): involved in, IDA PMID:30626973
- HENMT1 (HEN methyltransferase 1): involved in, ISS
- MEPCE (methylphosphate capping enzyme): involved in, IDA PMID:17643375; IDA PMID:19906723; IDA PMID:24360279; IDA PMID:28431135; 1 more
- METTL14 (methyltransferase 14, N6-adenosine-methyltransferase non-catalytic subunit): involved in, NAS PMID:37349284
- METTL3 (methyltransferase 3, N6-adenosine-methyltransferase complex catalytic subunit): involved in, NAS PMID:37349284; IMP PMID:9409616
- RBM15 (RNA binding motif protein 15): involved in, IDA PMID:27602518
- RBM15B (RNA binding motif protein 15B): involved in, IDA PMID:27602518
- THUMPD2 (THUMP domain 2 tRNA and snRNA guanosine methyltransferase): involved in, NAS PMID:34948388
- TRMT11 (tRNA methyltransferase 11): involved in, NAS PMID:34948388
- TRMT112 (tRNA methyltransferase activator subunit 11-2): involved in, NAS PMID:34948388

Complexes and other annotated entities (3):
- THUMPD2-TRM112 methyltransferase complex: involved in, NAS PMID:34948388
- TRMT11 (tRNA methyltransferase 11): involved in, NAS PMID:34948388
- Methyltransferase complex, METTL3-METTL14: involved in, NAS PMID:37349284

Further genes annotated to more specific terms (73):
SNU13 NSUN6 TGS1 FTSJ1 LSM11 MRM2 MRM3 FBL SNRPF FBLL1 SNRPE TRMT10A MRM1 SPOUT1 NOP2 NOP56 TRMO TYW2 ZCCHC4 TFB2M BCDIN3D GTPBP3 TRDMT1 NSUN2 TRMT1L
METTL6 METTL15P1 RAMAC NSUN4 TRMT13 SNRPD2 METTL2B NOP58 THUMPD3 TYW3 THADA NSUN5 TARBP1 METTL1 LSM10 METTL15 METTL8 DIMT1 ALKBH8 TRMT10C HSD17B10 WDR6 EMG1 TFB1M TRMT44
TRMT1 LCMT2 TRMT61B RAMACL SNRPG RNMT METTL2A NSUN3 TRMT61A METTL5 TRMT10B TRMT9B BUD23 WDR4 TRMT5 SNRPD1 DALRD3 FDXACB1 LARP7 TRMT6 SNRPB SARS1 SNRPD3
